GO term: regulation of protein complex stability
Species: Bos taurus
Database: Gene Ontology annotations
Description: Any process that affects the structure and integrity of a protein complex by altering the likelihood of its assembly or disassembly.
Identifier: GO:0061635
Parent terms: is a regulation of biological quality
Aspect: biological process
Evidence codes: IEA electronic annotation

Genes annotated directly: involved in, IEA (6):
- ATG14 (autophagy related 14)
- CSTPP1 (centriolar satellite-associated tubulin polyglutamylase complex regulator 1)
- LUZP1 (leucine zipper protein 1)
- SNF8 (SNF8 subunit of ESCRT-II)
- TAPBP (TAP binding protein)
- TRAPPC11 (trafficking protein particle complex subunit 11)
